Scyliorhinus canicula: curated Gene Ontology annotations
Source: UniProt-GOA
Evidence codes: IDA direct assay; ISS sequence or structural similarity

G protein-coupled opsin signaling pathway (biological process, GO:0016056)
- rho (Rhodopsin): involved in, ISS

absorption of visible light (biological process, GO:0016038)
- rho: involved in, ISS

adenylate cyclase-activating G protein-coupled receptor signaling pathway (biological process, GO:0007189)
- vip (Vasoactive intestinal peptide): involved in, ISS

cGMP biosynthetic process (biological process, GO:0006182)
- P23259 (C-type natriuretic peptide prohormone): acts upstream of, ISS

intracellular calcium ion homeostasis (biological process, GO:0006874)
- Gcm-2 (GCM domain-containing protein): involved in, ISS

intracellular phosphate ion homeostasis (biological process, GO:0030643)
- Gcm-2: involved in, ISS

mRNA stabilization (biological process, GO:0048255)
- vip: involved in, ISS

parathyroid gland development (biological process, GO:0060017)
- Gcm-2: involved in, ISS

positive regulation of peptide hormone secretion (biological process, GO:0090277)
- grp (Gastrin-releasing peptide): involved in, ISS

positive regulation of phospholipase C-activating G protein-coupled receptor signaling pathway (biological process, GO:1900738)
- grp: involved in, ISS

prolactin secretion (biological process, GO:0070459)
- vip: involved in, ISS

proton motive force-driven ATP synthesis (biological process, GO:0015986)
- MT-ATP6 (ATP synthase F(0) complex subunit a): involved in, ISS

proton transmembrane transport (biological process, GO:1902600)
- MT-ATP6: involved in, ISS

receptor guanylyl cyclase signaling pathway (biological process, GO:0007168)
- P23259: involved in, ISS

transducin-mediated opsin signaling pathway (biological process, GO:0141190)
- rho: involved in, ISS

extracellular region (cellular component, GO:0005576)
- grp: located in, ISS

intracellular membrane-bounded organelle (cellular component, GO:0043231)
- P83011 (13.2 kDa protein): located in, IDA PMID:11676495

membrane (cellular component, GO:0016020)
- rho: located in, ISS

mitochondrial inner membrane (cellular component, GO:0005743)
- MT-CO3 (Cytochrome c oxidase subunit 3): located in, ISS
- MT-CO1 (Cytochrome c oxidase subunit 1): located in, ISS
- MT-CO2 (Cytochrome c oxidase subunit 2): located in, ISS
- COX5A (Cytochrome c oxidase subunit 5A, mitochondrial): located in, ISS
- mt-cyb (Cytochrome b): located in, ISS

mitochondrion (cellular component, GO:0005739)
- COX5A: located in, IDA PMID:11676495

photoreceptor disc membrane (cellular component, GO:0097381)
- rho: located in, ISS

plasma membrane (cellular component, GO:0005886)
- rho: located in, ISS

proton-transporting ATP synthase complex (cellular component, GO:0045259)
- MT-ATP6: part of, ISS

respiratory chain complex I (cellular component, GO:0045271)
- MT-ND4L (NADH-ubiquinone oxidoreductase chain 4L): part of, ISS

respiratory chain complex IV (cellular component, GO:0045277)
- MT-CO3: part of, ISS
- MT-CO1: part of, ISS
- MT-CO2: part of, ISS

secretory granule lumen (cellular component, GO:0034774)
- grp: located in, ISS

11-cis retinal binding (molecular function, GO:0005502)
- rho: enables, ISS

G protein-coupled photoreceptor activity (molecular function, GO:0008020)
- rho: enables, ISS

NADH dehydrogenase (ubiquinone) activity (molecular function, GO:0008137)
- MT-ND4L: enables, ISS

S-(hydroxymethyl)glutathione dehydrogenase (NAD+) activity (molecular function, GO:0106322)
- P86884 (Alcohol dehydrogenase class-3): enables, ISS

S-(hydroxymethyl)glutathione dehydrogenase (NADP+) activity (molecular function, GO:0106321)
- P86884: enables, ISS

S-nitrosoglutathione reductase (NADH) activity (molecular function, GO:0080007)
- P86884: enables, ISS

alcohol dehydrogenase (NAD+) activity (molecular function, GO:0004022)
- P86884: enables, ISS

cytochrome-c oxidase activity (molecular function, GO:0004129)
- MT-CO3: enables, ISS
- MT-CO1: enables, ISS
- MT-CO2: enables, ISS

neuropeptide hormone activity (molecular function, GO:0005184)
- vip: enables, ISS

proton channel activity (molecular function, GO:0015252)
- MT-ATP6: enables, ISS

sequence-specific DNA binding (molecular function, GO:0043565)
- Gcm-2: enables, ISS

type 1 vasoactive intestinal polypeptide receptor binding (molecular function, GO:0031891)
- vip: enables, ISS
